N-acetylgalactosamine-6-sulfatase activity (GO:0043890)
Homo sapiens, miEAA, GO Annotations indirect mature

microRNAs (9):
hsa-miR-3918, hsa-miR-6836-5p, hsa-miR-6811-5p, hsa-miR-6895-5p, hsa-miR-1909-3p, hsa-miR-6132, hsa-miR-6511b-5p, hsa-miR-5189-3p, hsa-miR-6722-3p
